aplasia/hypoplasia of the sternum
Homo sapiens, Harmonizome dataset HPO Gene-Disease Associations

Link: http://compbio.charite.de/hpoweb/showterm?id=HP:0006714
Set type: phenotype
Association: gene-phenotype associations by mapping disease genes to disease phenotypes
Measurement: association by data aggregation

Genes (13):
- FIG4 (FIG4 phosphoinositide 5-phosphatase)
- NIPBL (NIPBL cohesin loading factor)
- RBM10 (RNA binding motif protein 10)
- FRAS1 (Fraser extracellular matrix complex subunit 1)
- SOX9 (SRY-box transcription factor 9)
- FREM2 (FRAS1 related extracellular matrix 2)
- ORC1 (origin recognition complex subunit 1)
- BUB1B (BUB1 mitotic checkpoint serine/threonine kinase B)
- NOG (noggin)
- NFIX (nuclear factor I X)
- GRIP1 (glutamate receptor interacting protein 1)
- SETBP1 (SET binding protein 1)
- ORC6 (origin recognition complex subunit 6)
